# PML body organization

Organism: Mus musculus
Source: Gene Ontology annotations
Aspect: biological process
Evidence codes: IDA direct assay; IEA electronic annotation; IMP mutant phenotype; ISO sequence orthology; ISS sequence or structural similarity

A process that is carried out at the cellular level which results in the assembly, arrangement of constituent parts, or disassembly of PML bodies, a class of nuclear body; they react against SP100 auto-antibodies (PML = promyelocytic leukemia).

Genes annotated directly (6):
- Daxx (Fas death domain-associated protein): involved in, ISO
- Ets1 (Ets proto-oncogene 1, transcription factor): involved in, ISO
- Habp4 (hyaluronic acid binding protein 4): involved in, ISS; ISO
- Pml (promyelocytic leukemia): acts upstream of or within, IDA PMID:12529400 | involved in, ISO; IEA
- Serbp1 (serpine1 mRNA binding protein 1): involved in, ISS; IEA; ISO
- Sumo1 (small ubiquitin-like modifier 1): acts upstream of or within, IMP PMID:19033381

Identifier: GO:0030578
Synonyms: PML body organisation
Parent terms: is a nuclear body organization
